Compound: PD092218
Species: Homo sapiens
Database: Probes & Drugs

Targets (5):
- HTR2A (5-hydroxytryptamine receptor 2A): cellular pActivity 9.02
- KCNH2 (potassium voltage-gated channel subfamily H member 2): cellular pActivity 6.45
- HTR1A (5-hydroxytryptamine receptor 1A): biochemical pActivity 8.35
- ADRA1A (adrenoceptor alpha 1A): cellular pActivity 8.48
- DRD2 (dopamine receptor D2): cellular pActivity 8.22
